SYNE3 (Homo sapiens): relations recorded in MSigDB transcription factor motif sets

SYNE3 has its expression controlled by MYOG; TCF3.